# cell morphogenesis involved in neuron differentiation

Organism: Sus scrofa
Source: Gene Ontology annotations
Aspect: biological process
Evidence codes: IBA biological aspect of ancestor; IEA electronic annotation

The process in which the structures of a neuron are generated and organized. This process occurs while the initially relatively unspecialized cell is acquiring the specialized features of a neuron.

Genes annotated directly (4):
- RB1 (RB transcriptional corepressor 1): involved in, IBA
- TAOK2 (TAO kinase 2): involved in, IEA
- TBCD (tubulin folding cofactor D): involved in, IEA
- UNK (unk zinc finger): involved in, IBA; IEA

Further genes annotated to more specific terms (207):
SEMA3C, DRAXIN, RAB3A, CHN1, ACTE1, NEO1, SLITRK3, PLXNA3, UNC5B, SEMA4B, LAMC2, DCC, TRIO, L1CAM, LHX1, DSCAM, KIF5C, ABITRAM, RYK, RAC3, CHL1, MAP1B, NTN5, EFNA2, LAMA1,
MYOT, USP9X, CXCL12, NTN1, CFAP418, SLIT1, MAP2, UNC5D, SEMA3G, EPHA5, EPHB2, BOC, LAMB1, DOCK7, SEMA7A, EPHA4, ECE1, APLP1, EPHB1, SSNA1, B4GALT6, BTBD3, SEMA3F, UNC5C, SEMA3A,
CDC42, PLXNA4, PTPRM, CDC25C, TRIM46, CSF1R, AFG3L2, PTN, ISL2, OTX2, PTPRV, DAG1, SEMA3D, NRP1, VEGFA, ROBO1, EDNRA, SOD1, NPTX1, HMCN2, SLIT3, FZD3, GDNF, SZT2, APP,
CELSR3, DSCAML1, CDHR1, MYCBP2, DCLK1, BRSK1, PLPPR4, SEMA4C, WNT5A, CNTN1, SLITRK6, EDN2, LAMA5, SHANK1, EDN1, LGI1, TENM2, ULK2, BRSK2, KIFBP, WHRN, MAP6, PTK7, MAP1A, APLP2,
ACTL8, C5H12orf57, NTRK1, SPTBN4, NRCAM, EPHB6, ACTB, LAMB4, ARK2C, PRICKLE1, EFNA3, NEXN, EPHA7, EPHA8, CTNND2, EFNB1, EFNA5, SPAST, SEMA5B, MYO3B, FLRT3, MAPK8IP2, PAFAH1B1, SLIT2, ROBO3,
EPHB3, ISL1, B4GALT5, EPHA10, ULK1, NEFH, TENM1, NFIB, CCK, SEMA5A, ARHGAP35, VANGL2, SDC2, CNTNAP1, NCAM1, TMEM106B, CNTN6, CNTN5, SPG11, NTN4, SCN11A, LAMC3, SLITRK2, ZNF365, RIC1,
PLS1, C9orf72, STK11, SEMA3B, ROBO2, EFNB2, SEMA6A, NFASC, LAMB2, CYFIP2, LAMB3, EFNA1, SMO, SEMA3E, CLRN2, TENM4, SEMA4G, SEMA4A, FOXB1, EVL, PTPRO, ADAM17, SLITRK5, USP33, MEF2A,
MAP1S, ACTBL2, CYFIP1, ARHGEF25, MEGF9, EPHA6, NTNG1, DOCK10, VASP, EFNA4, CNTN4, ZDHHC17, CHRNA7, CDK5R2, PPP1R8, NTNG2, LAMC1, NPR2, TUBB3, SEMA4D, SEMA6B, A0A286ZKY5, PAPLN, TENM3, NTN3,
WNT7A, CDK5R1, SLITRK4, NRP2, NELL2, SLITRK1, LAMA2

Identifier: GO:0048667
Synonyms: neuron morphogenesis involved in differentiation
Parent terms: is a cell morphogenesis; part of neuron development
Child terms with annotated genes: auditory receptor cell morphogenesis (5); axonogenesis (185); photoreceptor cell morphogenesis (2); dendrite morphogenesis (20); vestibular receptor cell morphogenesis (1)
